Gene list: cell migration involved in gastrulation (GO:0042074)
Species: Danio rerio
Database: FishEnrichr library GO Biological Process 2018
Set type: genes annotated to a Gene Ontology biological process

Genes (50):
ankrd6b, apela, apln, aplnra, bcl2l16, bmp2b, cdc42, cdh1, cdh2, celsr1a, celsr1b, chrd, ctnnd1, cxcl12a, cxcl12b, cxcr4a, diaph2, dkk1b, dscama, eomesa, esrra, foxh1, git2a, gna12a, gpc3,
gpc4, has2, itgav, itgb1b, lbr, lpp, mmp14a, mmp14b, prickle1a, ptger4a, ptges, rhoab, ryk, s1pr1, s1pr2, snai1a, snai1b, sox32, tbx2b, wnt11, wnt4, wnt8a, zbtb4, zeb2a, zeb2b
